regulation of ERBB signaling pathway
Macaca mulatta, Gene Ontology annotations

Any process that modulates the frequency, rate or extent of ERBB signaling pathway.

Identifier: GO:1901184
Synonyms: regulation of EGF receptor family signaling pathway; regulation of ErbB signaling; regulation of ERBB signalling pathway
Parent terms: is a regulation of signal transduction
Regulates: regulates ERBB signaling pathway
Child terms with annotated genes: regulation of epidermal growth factor receptor signaling pathway (51); negative regulation of ERBB signaling pathway (21); positive regulation of ERBB signaling pathway (25); regulation of ERBB3 signaling pathway (1)
Aspect: biological process
Evidence codes: IBA biological aspect of ancestor

Genes annotated directly (1):
- SH3TC2 (SH3 domain and tetratricopeptide repeats 2): involved in, IBA

Further genes annotated to more specific terms (54):
ADAM17, ADRA2A, AFAP1L2, AGR2, AGT, ANTXR1, CBL, CBLB, CBLC, CCDC88A, CDH13, DGKD, EGFR, ERRFI1, FER, GPER1, HIP1, HIP1R, IFI6, ITGA1, LGMN, MMP9, MVB12A, MVB12B, MVP,
NEU3, NUP62, PDE6G, PDE6H, PLAU, PLAUR, PTPN12, PTPN2, PTPRJ, RAB7A, RALA, RALB, RBPJ, RHBDF1, RHBDF2, RNF115, RNF126, RTN4, SACK1B, SH3GL2, SHKBP1, SPRY1, SPRY2, SPRY3, SPRY4,
TGFB1, TSG101, WDR54, ZFYVE28
